Sepsis
Homo sapiens, Comparative Toxicogenomics Database

Identifier: MESH:D018805

Marker or mechanism genes (28):
- CASP3 (caspase 3): PMID 16003065, 32062619
- ADORA2A (adenosine A2a receptor): PMID 27757725
- MT2A (metallothionein 2A): PMID 17374846
- ADM (adrenomedullin): PMID 14766677
- HMGB1 (high mobility group box 1): PMID 19265175, 23146691
- MAPK1 (mitogen-activated protein kinase 1): PMID 15489642
- LTA (lymphotoxin alpha): PMID 22977509
- RPL4 (ribosomal protein L4): PMID 27978524
- RPL9 (ribosomal protein L9): PMID 27978524
- TOP2A (DNA topoisomerase II alpha): PMID 27978524
- NOS2 (nitric oxide synthase 2): PMID 17138957, 20035746
- LBP (lipopolysaccharide binding protein): PMID 22167001
- TLR4 (toll like receptor 4): PMID 20624996
- TGFB1 (transforming growth factor beta 1): PMID 16003065
- MT1: PMID 17374846
- TGFBI (transforming growth factor beta induced): PMID 27887929
- TNF (tumor necrosis factor): PMID 15489642, 8741040, 9806674
- CXCR2 (C-X-C motif chemokine receptor 2): PMID 17138957
- IFNA2 (interferon alpha 2): PMID 3597002
- NLRP3 (NLR family pyrin domain containing 3): PMID 36627344
- MAPK3 (mitogen-activated protein kinase 3): PMID 15489642
- MIR483 (microRNA 483): PMID 32062619
- ADORA2B (adenosine A2b receptor): PMID 27757725
- IFNG (interferon gamma): PMID 9806674
- IL6 (interleukin 6): PMID 32062619
- IL1B (interleukin 1 beta): PMID 32062619
- MMP9 (matrix metallopeptidase 9): PMID 16003065
- NOS3 (nitric oxide synthase 3): PMID 20035746

Therapeutic target genes (5):
- MIF (macrophage migration inhibitory factor): PMID 9892616
- PROC (protein C, inactivator of coagulation factors Va and VIIIa): PMID 11820775, 17556722
- IL10 (interleukin 10): PMID 11441115
- CSF3 (colony stimulating factor 3): PMID 17505274
- ANGPT1 (angiopoietin 1): PMID 16005988
